Organism: Bos taurus
Source: Gene Ontology annotations
Aspect: biological process
Evidence codes: IEA electronic annotation

Genes annotated directly (3):
- PFKFB1 (6-phosphofructo-2-kinase/fructose-2,6-biphosphatase 1): involved in, IEA
- PPP2CA (protein phosphatase 2 catalytic subunit alpha): involved in, IEA
- PRKACA (protein kinase cAMP-activated catalytic subunit alpha): involved in, IEA

GO term: negative regulation of glycolytic process through fructose-6-phosphate
Any process that stops, prevents or reduces the frequency, rate or extent of glycolytic process through fructose-6-phosphate.
Identifier: GO:1904539
Synonyms: down regulation of glycolysis through fructose-6-phosphate; down regulation of glycolytic process through fructose-6-phosphate; down-regulation of glycolysis through fructose-6-phosphate; down-regulation of glycolytic process through fructose-6-phosphate; downregulation of glycolysis through fructose-6-phosphate; downregulation of glycolytic process through fructose-6-phosphate
Parent terms: is a negative regulation of glycolytic process
Regulates: negatively regulates glycolytic process through fructose-6-phosphate
